# phosphatidylglycerophosphatase activity

Organism: Xenopus tropicalis
Source: Gene Ontology annotations
Aspect: molecular function
Evidence codes: IBA biological aspect of ancestor; IEA electronic annotation

Catalysis of the reaction: phosphatidylglycerophosphate + H2O = phosphatidylglycerol + phosphate.

Genes annotated directly (1):
- ptpmt1 (protein tyrosine phosphatase, mitochondrial 1): enables, IEA; IBA

Identifier: GO:0008962
Parent terms: is a phosphatase activity
